APCS (Homo sapiens): relations recorded in curated interaction databases

APCS interacts with AGPAT1 (BioGRID) [PMID 33961781]; ALX1 (IntAct/BioGRID) [PMID 32296183]; APP (IntAct/BioGRID) [PMID 22528093, 32814053]; C1QA (HPRD) [PMID 8417122]; C4BPA (BioGRID/HPRD) [PMID 7592941, 12100475]; CALU (BioGRID/HPRD) [PMID 10631319]; CCR1 (BioGRID) [PMID 33961781]; CERT1 (IntAct) [PMID 22396542]; COL4A1 (HPRD) [PMID 8662978]; COPS5 (IntAct/BioGRID) [PMID 21988832]; CRP (BioGRID/HPRD) [PMID 8144569]; CTSB (BioGRID) [PMID 26208400]; FCGR1A (BioGRID/HPRD) [PMID 11359830]; FCGR2B (HPRD) [PMID 11359830]; FCGR3A (BioGRID/HPRD) [PMID 11359830]; FCGR3B (BioGRID/HPRD) [PMID 11359830]; FN1 (BioGRID/HPRD) [PMID 12100475]; GK (BioGRID) [PMID 21988832]; GNG8 (BioGRID) [PMID 33961781]; GOT2 (IntAct/BioGRID) [PMID 21900206]; GRB2 (IntAct/BioGRID) [PMID 18230642, 18624398]; HES1 (IntAct/BioGRID) [PMID 21900206]; HNF1A (BIND) [PMID 14988562]; HNF4A (BIND) [PMID 14988562]; LAMA1 (HPRD) [PMID 8999915].
APCS interacts with MATN2 (BioGRID) [PMID 33961781]; MBL2 (IntAct) [PMID 21106539]; ONECUT1 (BIND) [PMID 14988562]; PHF11 (BioGRID) [PMID 33961781]; PINK1 (BioGRID) [PMID 33961781]; RHBDD1 (BioGRID) [PMID 33961781]; SARAF (BioGRID) [PMID 33961781]; TEX101 (IntAct/BioGRID) [PMID 30097533]; TG (HPRD) [PMID 3211159]; UBE2U (BioGRID) [PMID 33961781].